# PMC10119310-41598 2023 33059 MOESM4 ESM.xlsx-KEGG-geneset-IRF3 IRF3

Organism: Homo sapiens
Source: Enrichr library Rummagene transcription factors
Set type: gene sets mined from supplementary tables of open-access papers
Resource: https://rummagene.com/

Genes (85):
PRKACB, CACNG4, PLA2G12B, CACNA2D3, UBE2A, KIR2DL5A, CXCL5, KIR3DS1, CXCL6, MYL9, FGF12, ATP5F1C, KIR2DS5, TRAF2, KIR2DL3, TGFB3, SP1, PIK3CB, H4C4, MAPK13, KIR3DL1, RPS6KA3, GAB2, OCLN, H4C16,
MYL11, H4C5, COL11A2, ECI2, KIR3DL2, BUB1B, RHOA, H4C12, OSMR, PHKG1, POLE4, MAPK3, NECTIN1, HRAS, CTSB, KIR2DL1, ADCY2, ACTN2, KIR2DS3, H4C13, DHX16, PDE9A, KIR3DP1, H4C11, H4C9,
PIK3CG, H4C8, H4C15, TJP1, ARFGAP1, M6PR, GAB4, KIR3DL3, PIK3R2, IL12RB2, CDK2, H4C6, KIR2DL5B, H4C2, KIR2DL2, H4C14, KIR2DL4, PLCB2, KIR2DS1, CCND2, RPLP1, CRK, DFFB, RCOR1, CD3G,
H4C1, LCAT, KIR2DP1, MAPK11, KIR2DS2, OR13C3, H4C3, KIR2DS4, ADCY4, GRID2

Study: PMC10119310
